# RPS9

Organism: Homo sapiens
Source: miEAA, NPInter mature

microRNAs (17):
hsa-miR-23a-3p, hsa-miR-19a-3p, hsa-miR-133a-3p, hsa-miR-328-3p, hsa-miR-133b, hsa-miR-766-3p, hsa-miR-450a-5p, hsa-miR-149-3p, hsa-miR-1182, hsa-miR-19b-1-5p, hsa-miR-331-3p, hsa-miR-1203, hsa-miR-10b-3p, hsa-miR-342-3p, hsa-miR-769-3p, hsa-miR-19b-2-5p, hsa-miR-1273c
